Compound: Duroquinone
Species: Homo sapiens
Database: DSigDB
Evidence: text mining of abstracts

Genes named with it (1):
- SLC26A1 (solute carrier family 26 member 1): PMID 21551015, 21551015, 21238579, 21296895, 21296895, 21296895
